Organism: Homo sapiens
Source: Enrichr library GeDiPNet 2023
Set type: genes associated with a disease
Resource: http://gedipnet.bicnirrh.res.in/

Genes (42):
- AKT1 (AKT serine/threonine kinase 1)
- AKT2 (AKT serine/threonine kinase 2)
- ARID1A (AT-rich interaction domain 1A)
- ATR (ATR checkpoint kinase)
- BOD1L1 (biorientation of chromosomes in cell division 1 like 1)
- BRAF (B-Raf proto-oncogene, serine/threonine kinase)
- BRCA1 (BRCA1 DNA repair associated)
- BRCA2 (BRCA2 DNA repair associated)
- CCNE1 (cyclin E1)
- CDH1 (cadherin 1)
- CDK12 (cyclin dependent kinase 12)
- CDKN2A (cyclin dependent kinase inhibitor 2A)
- CTNNB1 (catenin beta 1)
- ERBB2 (erb-b2 receptor tyrosine kinase 2)
- ERCC4 (ERCC excision repair 4, endonuclease catalytic subunit)
- ERCC6 (ERCC excision repair 6, chromatin remodeling factor)
- ESR1 (estrogen receptor 1)
- KRAS (KRas proto-oncogene, GTPase)
- MAP2K1 (mitogen-activated protein kinase kinase 1)
- MLH1 (mutL homolog 1)
- MSH2 (mutS homolog 2)
- MSH6 (mutS homolog 6)
- OPCML (opioid binding protein/cell adhesion molecule like)
- PALB2 (partner and localizer of BRCA2)
- PALLD (palladin, cytoskeletal associated protein)
- PIK3CA (phosphatidylinositol-4,5-bisphosphate 3-kinase catalytic subunit alpha)
- PIK3R1 (phosphoinositide-3-kinase regulatory subunit 1)
- PMS1 (PMS1 homolog 1, mismatch repair system component)
- PMS2 (PMS1 homolog 2, mismatch repair system component)
- PPP2R1A (protein phosphatase 2 scaffold subunit Aalpha)
- PTCH1 (patched 1)
- PTCH2 (patched 2)
- PTEN (phosphatase and tensin homolog)
- RAD51C (RAD51 paralog C)
- RNF43 (ring finger protein 43)
- RRAS2 (RAS related 2)
- SMAD4 (SMAD family member 4)
- SMARCA4 (SWI/SNF related BAF chromatin remodeling complex subunit ATPase 4)
- STK11 (serine/threonine kinase 11)
- STK3 (serine/threonine kinase 3)
- SUFU (SUFU negative regulator of hedgehog signaling)
- TP53 (tumor protein p53)

Gene set: Ovarian Carcinoma
